Organism: Homo sapiens
Source: Harmonizome dataset PID Pathways
Set type: pathway
Association: protein-pathway associations from curated pathways
Measurement: association by literature curation

Genes (26):
- ATM (ATM serine/threonine kinase)
- CAMK2B (calcium/calmodulin dependent protein kinase II beta)
- CCM2 (CCM2 scaffold protein)
- GADD45A (growth arrest and DNA damage inducible alpha)
- GADD45B (growth arrest and DNA damage inducible beta)
- GADD45G (growth arrest and DNA damage inducible gamma)
- MAP2K3 (mitogen-activated protein kinase kinase 3)
- MAP2K6 (mitogen-activated protein kinase kinase 6)
- MAP3K1 (mitogen-activated protein kinase kinase kinase 1)
- MAP3K10 (mitogen-activated protein kinase kinase kinase 10)
- MAP3K3 (mitogen-activated protein kinase kinase kinase 3)
- MAP3K4 (mitogen-activated protein kinase kinase kinase 4)
- MAP3K5 (mitogen-activated protein kinase kinase kinase 5)
- MAP3K6 (mitogen-activated protein kinase kinase kinase 6)
- MAP3K7 (mitogen-activated protein kinase kinase kinase 7)
- MAPK11 (mitogen-activated protein kinase 11)
- MAPK14 (mitogen-activated protein kinase 14)
- RAC1 (Rac family small GTPase 1)
- TAB1 (TGF-beta activated kinase 1 (MAP3K7) binding protein 1)
- TAB2 (TGF-beta activated kinase 1 (MAP3K7) binding protein 2)
- TAOK1 (TAO kinase 1)
- TAOK2 (TAO kinase 2)
- TAOK3 (TAO kinase 3)
- TRAF2 (TNF receptor associated factor 2)
- TRAF6 (TNF receptor associated factor 6)
- TXN (thioredoxin)

Set: p38 MAPK signaling pathway
A SAPK MAPK pathway that plays an important role in inflammation and may be involved in several forms of cancer. (Pathway Ontology, PW_0000198)
Link: http://public.ndexbio.org/#/network/99bea41b-6194-11e5-8ac5-06603eb7f303
